# Blood_plasma

Organism: Homo sapiens
Source: Enrichr library Jensen TISSUES
Set type: genes or proteins expressed in a tissue or cell type
Resource: http://tissues.jensenlab.org/

Genes (175):
AOC2, PPY, PLTP, F5, SERPINF2, PLA2G7, GAST, AZU1, AGRP, FABP2, MTHFR, APOC2, DCLK3, CTRC, GCK, LIPC, TTPA, DDC, APOA2, SCT, ANGPTL4, CYP2C9, MLN, UTS2, PRPF3,
APOA5, F13B, CCKAR, CYP1A2, FBXL15, F11, CLINT1, NPC1L1, APOF, MTTP, TARBP2, RBP4, KLKB1, GFPT2, MLXIPL, ADAMTS13, PIANP, F12, AVP, CPB2, F7, APOM, APOD, CETP, NPPB,
P3H2, GBA1, SERPINE1, GPX3, GSN, SERPINA6, SLCO1B1, GHRL, A2M, FGF21, SULT1A3, F10, SLC43A2, RNASE3, DEPP1, CRH, ATAT1, NPPA, THBD, LCAT, APOA1, GHSR, BPI, CMAS, ADIPOR1,
UGT1A9, SERPIND1, FADS1, CYP7A1, SLCO1B3, HRG, SERPINA10, GPIHBP1, GCKR, ABCG5, LIPG, F3, CRHBP, F8, MAOB, AFM, CUBN, CYP2C8, APOH, HTR2C, DGAT1, SERPING1, PRL, ADIPOR2, C1S,
GIP, SCARB1, PYY, ORM2, SLC47A1, POMC, STAR, APOC3, APOA4, GPX6, ZDHHC23, HPX, GFPT1, PROC, DDAH1, CYP2D6, GPX5, TFPI, COX5A, GHRH, SELENOP, SERPINC1, UGT2B7, LPL, MC2R,
SCD, F5H8K0, LIPE, FGG, DDAH2, PROS1, COG1, PCK1, GCG, ABCG8, FBL, F13A1, GCGR, ANGPTL3, SLC35A2, CYP3A4, OMD, TRH, PPIG, FOXP3, AQP2, REN, F9, UCP1, UCP3,
PCSK9, FGB, VWF, FCN3, SREBF1, CYP11A1, SREBF2, BHMT, APOB, MYDGF, LLGL1, LPA, SCX, SERPINA5, CCK, CHD1L, FADS2, F2, ACACA, TNFSF13B, PLAT, PLG, CORT, HSD3B1, CYP2C19
